phosphatidylethanolamine metabolic process (GO:0046337)
Mus musculus, miEAA, GO Annotations indirect mature

microRNAs (8):
mmu-miR-150-5p, mmu-miR-1971, mmu-miR-1981-5p, mmu-miR-3087-3p, mmu-miR-3110-5p, mmu-miR-3470b, mmu-miR-5125, mmu-miR-5127
